Organism: Homo sapiens
Source: MSigDB 2026.2.Hs, GO biological process

Members (6):
- NOS1AP (nitric oxide synthase 1 adaptor protein)
- YWHAE (tyrosine 3-monooxygenase/tryptophan 5-monooxygenase activation protein epsilon)
- KCNH2 (potassium voltage-gated channel subfamily H member 2)
- CARTPT (CART prepropeptide)
- MIR133A1 (microRNA 133a-1)
- TPM1 (tropomyosin 1)

Set: GOBP_REGULATION_OF_HEART_RATE_BY_CHEMICAL_SIGNAL
regulation of heart rate by chemical signal
Exact source: GO:0003062
